Organism: Schizosaccharomyces pombe
Source: PomBase single-locus phenotype annotations

Genes whose perturbation gives this phenotype (10):
- adf1 (cofilin): adf1-M2 (amino_acid_mutation, Not assayed or wild type, microscopy) PMID:22024167
- nak1 (PAK-like kinase Nak1): nak1+ (wild_type, Knockdown, microscopy) PMID:12427731
- wee1 (protein kinase Wee1): wee1delta (deletion, microscopy) PMID:38166399
- fim1 (fimbrin): fim1+ (wild_type, Overexpression, microscopy) PMID:11694585; fim1-A2 (partial_amino_acid_deletion, Overexpression, microscopy) PMID:11694585
- sid1 (PAK-like GC kinase Sid1): sid1-1 (unknown, Not assayed or wild type, microscopy) PMID:11271422
- cdc7 (serine/threonine protein kinase SIN pathway Cdc7): cdc7-i10 (partial_amino_acid_deletion, Not assayed or wild type, microscopy) PMID:12354095; cdc7-24 (unknown, Not assayed or wild type, microscopy) PMID:12354095
- byr4 (two-component GAP Byr4): byr4-7A (amino_acid_mutation, Not assayed or wild type, microscopy) PMID:24920823
- mob1 (Sid2-Mob1 kinase complex regulatory subunit Mob1): mob1+ (wild_type, Overexpression, microscopy) PMID:10769201; mob1-R4 (unknown, Not assayed or wild type, microscopy) PMID:10769201
- mis4 (adherin Mis4): mis4-450 (amino_acid_mutation, Not assayed or wild type, microscopy) PMID:39916665
- orb6 (serine/threonine protein kinase Orb6): orb6-25 (unknown, Not assayed or wild type, microscopy) PMID:12234926

Further genes annotated to more specific terms (3):
cdc15 clp1 bgs1

Phenotype: binucleate aseptate vegetative cell
A cell morphology phenotype observed in the vegetative growth phase of the life cycle in which a cell has two nuclei and no septum.
Identifier: FYPO:0004562
Synonyms: binucleate aseptate cell during vegetative growth
Parent terms: is a aseptate; is a binucleate vegetative cell
Child terms with annotated genes: inviable elongated binucleate aseptate cell (1); inviable binucleate aseptate cell with mitotic cell cycle arrest before cell separation (4)
